Organism: Gallus gallus
Source: Gene Ontology annotations
Aspect: molecular function
Evidence codes: IBA biological aspect of ancestor; IEA electronic annotation

Genes annotated directly (4):
- AIFM1 (apoptosis inducing factor, mitochondria associated 1): enables, IBA; IEA
- DUOX1: enables, IEA; IBA
- NOX1: enables, IBA
- NOX3: enables, IBA

Genes annotated directly: enables, IEA (7):
CYB5R4, DM5L, KMO, LOC100857694, MICAL1, NOX4, PYROXD1

GO term: NAD(P)H oxidase H2O2-forming activity
Catalysis of the reaction: NAD(P)H + H+ + O2 = NAD(P)+ + H2O2.
Identifier: GO:0016174
Parent terms: is a oxidoreductase activity, acting on NAD(P)H, oxygen as acceptor
